Organism: Homo sapiens
Source: singleCellBase
Tissue: Vascularized and functional brain organoid

Markers, PMID 32401820 (2):
AQP4, S100B

Cell type: Astrocytes, Vascularized and functional brain organoid
Papers: Vascularized Human cortical organoids (vOrganoids) model cortical development in vivo
